Gene set: MP_DECREASED_CIRCULATING_CREATININE_LEVEL
Species: Mus musculus
Database: MSigDB 2026.2.Mm, Mammalian Phenotype Ontology
Description: less than the normal blood concentration of this product of creatine catabolism; abnormal levels indicative of renal dysfunction
Exact source: MP:0005554

Members (108):
Orc6 Gm12610 Fut4 Ccr2 Serpina3k Hip1 Cit Taco1 Ttc39b Gorasp1 Apbb1ip Trap1 Gpc4 Efr3b Cspp1 Pik3cb Cog2 Zfp503 Selenbp1 Tex2 Myo10 Wdr83 Mr1 Fgd3 Pawr
Tmeff2 Mtpap Smad3 Bach2 Adss2 F10 Psip1 Hoxa2 Exph5 Wscd2 Sh2d5 Plekhh1 Slc12a1 Dusp3 Mrps22 Zfp13 Tbr1 Trub1 Abce1 Dgke Ehmt1 Parp1 Bmp10 Fst Cd44
Rab4a Cxcr3 Phykpl Acss2 Angel1 Fam185a Casq1 Zfp551 Cth Slc34a2 Slc4a5 Cmtr2 Il10 Hmgn1 Rasal3 Mrpl39 St6galnac2 Adora3 Fbln7 Cxcr4 Ints10 Bsnd Eomes Tpgs2 Myoz1
Stk26 Trank1 Cstb Mep1b Mab21l2 Pdpr Dnase1 Gamt Arfip2 Frey1 Slc16a2 Gba2 Dgkh Tnfrsf1b Syk Zfp612 Cxxc4 Zfp558 Gpcpd1 Micos13 Usp38 Hnf4a Nedd4 Arl5c Il1r1
Rev3l Pik3r2 Zfp692 Srprb Spatc1l 2610318N02Rik Ap2a1 Mrps18c
